Organism: Drosophila melanogaster
Source: Gene Ontology annotations
Aspect: biological process
Evidence codes: IBA biological aspect of ancestor; IEA electronic annotation; IGI genetic interaction; IMP mutant phenotype

Genes annotated directly (14):
- Pdf (Pigment-dispersing factor): involved in, IMP PMID:14960620; IMP PMID:20011537
- CG7148 (uncharacterized protein): involved in, IBA
- Rh5 (Rhodopsin 5): involved in, IGI with Rh6, cry PMID:22306971; IGI with Rh6, cry, norpA PMID:22306971; IGI with cry, norpA PMID:22306971
- CG13088 (uncharacterized protein): involved in, IBA
- jet (jetlag): involved in, IMP PMID:16794082; IMP PMID:24746814
- gl (glass): involved in, IMP PMID:14960620; IMP PMID:28489826
- Rh7 (Rhodopsin 7): involved in, IGI with gl PMID:28489826; IMP PMID:28489826; IGI with norpA PMID:28840790; IMP PMID:28840790
- hid (head involution defective): involved in, IMP PMID:14960620
- phr6-4 ((6-4)-photolyase): involved in, IBA
- Plc21C (Phospholipase C at 21C): involved in, IGI with Rh7 PMID:28489826; IEA
- per (period): involved in, IMP PMID:16361445; IBA
- cry (cryptochrome): involved in, IMP PMID:14960620; IMP PMID:15258584; IMP PMID:16361445; IGI with Rh5, Rh6 PMID:22306971; 9 more
- Rh6 (Rhodopsin 6): involved in, IGI with Rh5, cry PMID:22306971; IGI with Rh5, cry, norpA PMID:22306971; IGI with cry, norpA PMID:22306971
- norpA (no receptor potential A): involved in, IGI with Rh5, Rh6, cry PMID:22306971; IGI with Rh5, cry PMID:22306971; IGI with Rh6, cry PMID:22306971; IGI with cry PMID:22306971; 3 more

GO term: entrainment of circadian clock by photoperiod
The synchronization of a circadian rhythm to photoperiod, the intermittent cycle of light (day) and dark (night).
Identifier: GO:0043153
Synonyms: photoentrainment of circadian clock
Parent terms: is a photoperiodism; is a entrainment of circadian clock
